# H3K4me3_kidney epithelial cell_hg19_2

Organism: Homo sapiens
Source: Harmonizome dataset ENCODE Histone Modification Site Profiles
Set type: histone modification site profile
Association: gene-histone modification site profile associations by modification of histone near gene in cell line
Measurement: histone DNA-binding by ChIP-seq

Genes (2161):
C19orf73, HAPSTR1, C5orf22, CCR10, DNAAF9, CCDC185, ASF1A, ALG3, ABCG4, ATP6V0CP3, ADAMTS10, UQCC6, BMF, AVPR1A, ASH1L, ALOX5, MEIOC, BBLN, ANGPTL5, POPDC1-AS1, BICD1, CARD19, APEH, CCNG1, C12orf42,
CABLES1, ALPK3, ARGLU1, CCT6B, ANAPC11, ALS2CL, ASIC1, AOX1, AJAP1, HDHD5-AS1, ASNSD1, AKR1B1, CAMKK1, ANKRD20A8P, CCDC152, ALDH1L2, DEUP1, CBX3P2, BBS2, AZI2, ARPC1A, CDK18, CA10, ATP5PD, ACADS,
AIG1, B4GALNT4, BMP7, ARHGAP18, BAIAP3, CARS1, AMACR, ALDOC, BAG2, ATP7A, CYREN, CDH7, GRK2, AKR7A3, CCDC102B, PRMT2IP, CBFA2T2, ART5, ATP5IF1, ABHD17A, ABI2, CCS, C1orf122, APBB3, ADCY3,
ATP2A2, ARPC4, AMD1, BPTF, CCT4, BAMBI, CCDC61, ACAD11, ARPC1B, ABCC13, CABLES2, C16orf86, CD44, SPMAP1, CARD10, AFAP1L2, ACTR8, C21orf91, ARL8B, ANKFY1, CAMKK2, AGTPBP1, ANXA2, MIX23, AATF,
BEND6, C9orf43, INTS13, IFTAP, BFAR, ASCC3, BTRC, CFAP77, ACSL4, C3orf36, BAIAP2, AANAT, CBX4, ADAT1, B3GNT2, ABCB6, B4GALT4, ARL8A, CDIN1, ARX, ARID1A, INAVA, GATD3, ATP2A3, DNAAF19,
BEX2, BRME1, ALDH6A1, ADAMTS3, ASL, ADARB1, APOBEC3D, CACNB1, CD276, BAHCC1, BTBD9, ARMCX6, CD81, CCDC186, ADM, BTBD7, MRNIP, ANKRD1, ALOXE3, QTGAL, AFAP1L1, ADSS1, ASB3, CDO1, CAMSAP1,
ARF4, AP5M1, ADSS2, CDH12, ATP11A, BCAM, CD302, ARHGAP23, ACAD10, ABHD8, CCDC175, CD38, BRD8, BMAL1, ADAMTS6, CACNA2D2, ANKRD10, BMS1, CALCOCO1, ARCN1, CCT6A3P, ARHGAP44, AIRE, AKIP1, HPF1,
ABHD1, ATG7, AGR2, C15orf61, AP1G1, CENPB, CCNG2, ADGRL2, ATP5PO, CCDC57, ABCD2, BRF2, ACTR2, GON7, C1orf21, ARID3C, BTG1, ADCK1, SHLD1, CBFB, BRCC3, C10orf88, BCKDHA, AQP3, CBX7,
CASP7, C9orf40, BOD1, BACH2, CDK17, CCDC7, ADGB, ADD3, AHCYL1, CD55, CDKN2AIP, CCDC82, ARMC7, ACBD6, ADAMTS20, CCT7, CDCA2, ADPGK, PAK6-AS1, AMOT, DNAI7, AGRN, ACSF2, CSTPP1, ZNG1B,
BORCS7-ASMT, ADHFE1, CDK4, ADAMTSL4, C1QBP, CDCA7L, C2CD2, NOPCHAP1, C2CD4A, ANKRD6, BUD13, PGGHG, ARSK, ANO8, BCAR3, C12orf75, ATF7IP, ATP8A2, AURKB, CCDC50, CDC26, AHDC1, BEX1, ARPIN-AP3S2, CDC25C,
ANK3, ADAMTSL1, APEX2, BCAR1, C9orf50, CBR4, CEBPA, ACOXL, CDC42EP5, BRAF, AMER3, ATRAID, ATRIP, CENPS-CORT, C5orf63, CASK, CBLN3, ANKMY1, ARL16, ALDH2, AFTPH, AIFM2, ANXA5, GPAT3, CDK6,
CAAP1, LINC01621, ACOT7, ARPIN, ODAD1, ADAMTS2, CDC42, ATF3, ANKRD18B, ACO2, KYAT3, CD160, ACTN3, BOK, B4GALNT2, BANP, ANKRD30BL, AP1G2, CDKN2C, C2CD3, CD40, C11orf71, CDK5R1, CARNMT1, APOC1,
C6orf141, IHO1, ARMCX5-GPRASP2, ARTN, ABHD14A-ACY1, BHMT2, C2CD4B, BTD, CCNE1, C9orf78, ASPHD2, RBIS, CABYR, CEBPG, ABAT, ANKRD54, AIFM3, ANKRD53, COXFA4L3, BBX, CAMK4, BDNF, CDV3, CBY1, AP3S2,
BTN2A3P, ATP5F1A, RHEX, AIP, CALCA, CCDC167, ADAT2, ACTR6, ACADVL, CCDC71, ACAT1, ALG6, AXIN2, BLNK, BABAM1, CDCA4, NOCT, BZW2, ADGRA2, CCNJ, ACP6, CBR3, CDCA7, ADAP1, ADAMTS1,
C1orf94, BABAM2, AKR1B15, CDC42SE2, DEMA1, C8orf76, ALDOA, BCO2, BAALC-AS2, ASGR1, CD1D, ATXN1, AKIRIN2, CCT6A2P, CENPA, ALDH1A2, AGO2, FAAP100, CD58, COQ8A, ADAMTS7, ASPH, BCAT2, ALDH5A1, ARHGEF5,
ADNP2, SLIRP-OT1, BNC2, ARFGEF3, ATOH8, ACKR3, ADAM22, BCDIN3D, CDH6, ACADM, BOLL, ARHGAP40, CDC42BPB, ALDH3B1, CAPZA2, ACAA2, BAP1, CC2D1B, CAP2, BAZ2B, CCNE2, CDH24, BTG4, ADARB2, ADRA2A,
DEPP1, C8orf44-SGK3, KCNJ5-AS1, BRWD3, ACTA2, ADAT3, APP, AVPR1B, CASP10, ARSD, ARRB2, BCL2L10, CDH9, CCDC88A, AGA, CALCR, CALR, ADD2, BHLHE41, CD2AP, ATP6AP1, CDKL1, ASPM, ATP6V1F, ABCF2,
AP2B1, B3GNT9, B4GALT2, ARC, C3orf70, ARID3B, MIR1915HG, CARD8, CAV2, ABLIM3, ARAP3, AAR2, ARHGAP11B, ATP5F1E, DORIP1, ACOT13, C17orf75, BBS12, BBIP1, ALDH1L1, CCDC184, CDC42BPG, ARPC2, ANKRD45, ANKRD36BP2,
ARAF, BCL10, CARD11, CDK9, PALM2AKAP2, C19orf25, ACAD8, AREL1, ARHGEF11, ANKRD36B, AFMID, CCDC34, ADISSP, TMEM121B, CBLN2, AKT1, ATG9A, CCDC6, C12orf71, C14orf132, ACSL6, ALPL, BEND3, AQP11, B3GNT8,
ATG14, B4GALT6, ARG2, C1orf56, CEBPD, C17orf100, CFAP263, ADAMTS18, B3GNT1, TEDC1, APBB1, ALMS1, CCDC137, CCDC85A, ARHGEF28, AGPAT2, JHY, ARHGEF37, CAB39, ARMC8, ATP5MC2, ATG10, ACER3, BBS7, ATP5F1B,
AMFR, ATP6V1H, COA8, CDK20, ACTMAP, ARID1B, ATP2A1, AP4E1, CCDC169, CDC37L1, CELF4, BARX1, C5orf52, BIN1, ACTL6A, ALYREF, ARSI, PGCKA1, ANKRD29, CCPG1, C1orf35, ANAPC15, CARS2, ANKRD36, ADD1,
ANKRD9, ANLN, AP2M1, CDH10, CCNO, AMIGO2, ARL5C, AMN, ARMC9, CARNS1, ADRB1, FIRRM, BASP1, ATP13A1, ANKS3, CASR, EPOP, ABCA17P, ALDH4A1, RAB5IF, ANKLE2, CALM2, C22orf39, ASTE1, ABCB8,
ARID4B, ARSA, AGBL5, CCDC124, CCNI2, ATP6V1G2, ARMCX4, AQP5, BTG3, AARD, BTF3L4, BSPRY, BMERB1, ZFTA, CAMLG, ODAD3, ARVCF, AGGF1, ARHGAP6, CCDC24, BIK, ACOT1, ADAM12, CENATAC, MYG1,
AP4B1, ARHGEF26-AS1, BRINP2, ADAM19, AMOTL1, AHI1, ADORA2A-AS1, CC2D2A, PEAK3, CEBPZ, CDC5L, APOL1, CCDC3, RNF32-DT, ARL6IP4, CCDC144CP, ABCC6, CATSPERD, C8orf34, BLOC1S4, CCDC169-SOHLH2, BRWD1, ASB9, APEX1, ATE1,
CASP8AP2, ADCY4, ARL4C, BCL2L13, DIPK2A, CACNB2, ACSS3, BTBD19, B3GLCT, CALM3, ADGRL4, BRMS1L, CBX3, ANO10, CCDC22, APOBEC3B, ADH5, ARPC5, ATP1B3, CACNA1C, ARHGEF40, ADCY5, ACYP1, C6orf132, ACTR3B,
PAXX, CDH11, ANKLE1, ANKRD12, ACYP2, ABO, ASB6, MAIP1, ABRACL, APBB2, CCZ1, AKAP8, CCDC112, ABHD18, CCDC110, CDPF1, ABTB2, ARV1, CDR2L, ADAMTS19, CDK19, ANKRD20A3P, SPRING1, CCNB1IP1, ATP1A3,
BICDL2, ATP6V0E2, ATF1, ATP13A2, ANKZF1, AURKA, AP1M2, C11ORF48, APOL6, A4GALT, ACTR1A, ALAD, ARHGEF17, ODAPH, ARHGAP12, AP5Z1, BTBD2, AGL, ARMCX1, CASP3, ADAMTS14, SPACA9, CCDC43, ABTB3, C18orf54,
ATF6B, ALG8, BCL2L2, AIDA, CDKL5, BRD7, C2orf68, AHCTF1, ATF7IP2, CCDC150, C7orf57, AMMECR1L, ARPC3, BTN3A3, ATP12A, ATP5PB, ASF1B, ARL2BP, ANKEF1, CDK5RAP2, CEMP1, ACOT2, CYBC1, ARID2, RLIG1,
CAND2, CCDC117, ANKK1, ADGRG6, ANXA6, CCDC69, C8orf44, CA4, C1QTNF4, ADAMTS12, ADORA2B, BDP1, ALKBH8, CATIP, MCUB, ALKBH3, BCHE, MTRES1, CACNA1A, AKR1E2, ABHD6, CCDC127, B4GALT1, ACADSB, ATG13,
CASP6, BMP2K, ACMSD, SHFL, ANK2, FNDC11, C1orf52, AMER1, KICS2, HROB, ACO1, CALY, ARL14EP, CCDC126, ARPP19, C19orf33, AP1S2, CBARP, CDK11A, APOL2, ADAP2, ADAMTS5, B3GNT3, AKAP5, CFAP20DC,
ARFGEF2, CFAP206, ATL2, C18ORF21, AKIRIN1, BAG1, BTBD3, ECRG4, CCDC81, CCDC120, ARHGEF12, ATRX, LY6S-AS1, CASP4, ANKRA2, CASZ1, ADNP, ACY1, ATP8B1, ARSB, ALOX15P1, ARRDC2, AZIN2, AKAP8L, CCDC28A,
ATP6AP2, ARL6IP1, ANKRD52, ABCD3, BEST4, AJUBA, ATP6V1B2, ASXL1, CCDC40, B3GALT4, CCDC9B, CCDC159, CCDC78, CANT1, AMPD2, PLEKHG7, YJU2B, AUP1, C4orf36, CCDC32, C15orf62, BLOC1S2, CDK10, ARHGEF1, AGTRAP,
ALOX12, ASPHD1, AP3B2, B4GALNT3, CDK12, BAK1, ASAP3, CATSPER2P1, CEMIP, PHAF1, ACY3, BCL2L11, CFAP97D1, CBX6, B4GALT5, CAMK1D, CCT5, ABCC4, ARID3A, CAMK2B, ANXA7, ASH2L, BKGD, CFAP65, ARK2N,
FMC1, BEND4, TMEM268, ADI1, CCDC71L, LINC03042, ARMC10, AIMP1, ARL1, C1orf74, ACVR1C, ABCD4, ALG10B, CDR2, ATP6V1G1, ACTN4, CAP1, ASNS, BHLHA15, BCKDHB, B3GAT1, ADAMTS9-AS2, BACE1, C1QTNF6, CCNC,
TWNK, TRAPPC14, CDK5R2, BEX5, ATAD1, CDYL2, ATF6, C6orf120, ADAMTSL3, AGPAT4, ARMC6, ANO2, BHLHA9, BPNT1, BMPR1A, AIRIM, CASKIN2, ADPRH, C1orf87, ARHGAP31, BMPER, ARL9, AAK1, ABCE1, DNAAF8,
ARIH1, KNL1, ACAP2, ALG13, AARSD1, C1QTNF1, CDK11B, ANKRD20A11P, POPDC1, ADRA1D, AUNIP, TSLIG2, CDK2AP2, BNC1, AR, ARHGEF38, APBA1, ADAM10, BRINP1, C8orf82, ARMH3, AGTR1, ANKRD37, AP3D1, BNIP3,
ATP7B, CCDC8, ARNT, MTRFR, ANP32B, ABHD12B, BCL2L12, AIMP2, ARMH4, TIMM29, C19orf53, ARHGAP19-SLIT1, APOM, APH1A, ARIH2, C6orf52, BTBD10, SLF1, BIVM, CAND1, AHCYL2, APLP1, ABHD14A, CABCOCO1, AIF1L,
CD46, BLMH, ATP6V0A2, CAV1, CALD1, CBX5, CADM4, C1orf50, AVPI1, BAIAP2L2, ABCB4, C10orf95, CALCOCO2, ATP5PF, CCL2, CACNG4, CADM2, CPLANE1, ALDH1A3, CDC42EP4, CCNF, CFAP68, CA3, CAMK2N2, AK4,
AK9, AGMAT, CBLC, FAM241B, CZIB, ATP5MG, ABCB7, APOA1, ABTB1, BRPF1, ASB7, BCAP29, TLE5, ADAM32, ASB1, ACSL1, ABCC3, CD8A, ADK, BTBD8, ZNF22-AS1, CCDC171, ACOT12, ATN1, CDK13,
ADGRB2, CD34, BAIAP2L1, ATXN3, CIMIP5, ANP32E, BLOC1S5-TXNDC5, ASPSCR1, CARD6, ILRUN, C1D, BEGAIN, ATP6V1D, AP3S1, ABHD2, ACVR1B, ANP32A, ARHGAP17, AGBL3, BCR, ALDH3A2, ADGRL1, GOLM2, ADAM33, C4orf33,
RUSF1, CCDC90B, CRYBG1, ANKRD34A, AVL9, APMAP, ATXN7L1, AP3M2, CCDC85C, C17orf58, C11orf58, CENPS, ANKRD42, BEX4, AJM1, C9orf72, CDH15, CASP8, CAPN7, ATPAF2, ADCK5, CACNB3, ANKRD34B, CELF6, POLR1G,
LMTK1, CALCB, ATF2, C8orf48, CCND2, CELF5, ACVR2B, ADAM15, ABI1, ALDH9A1, ATAD3A, BAG4, ADCY1, CCDC9, C4orf46, C12orf43, ACTB, BLOC1S1-RDH5, ATG5, ALG5, CFAP300, BCAP31, ARL6IP6, APLF, CFAP95,
ATMIN, CDAN1, AASDHPPT, CCBE1, LINC02872, BDKRB2, ADAMTSL5, AEN, BOLA3, ODR4, ATL3, ACVRL1, CCDC15, ALPK1, ADM2, ALG9, ADGRV1, ADPRS, AP3B1, ATP9A, C1orf115, CCDC18, C2orf42, BRWD1-AS1, CCSAP,
BET1, BCAS3, CD47, CD74, C22orf23, ARL3, CCDC39, CCDC63, CCT6A, BNIP2, CDS2, CDKN3, CBLB, CAPN15, CDCP1, C3orf38, C11orf87, C2orf76, BIRC6, ADRA1A, CCNK, ARL15, ADGRE2, BMP4, CDK8,
AGAP3, BCL9L, CCNB1, C10orf67, ADRA2B, ANKRD39, DRC2, CDKN2B, PVALEF, CCDC107, BHMT, C3orf80, AMZ2P1, BCL2L2-PABPN1, FAAP24, APOBEC3C, ABHD4, C21orf58, CCDC121, ATR, SGF29, BCLAF1, CDKN1B, BCL7A, ANOS1,
CARHSP1, ANKS1A, AXDND1, C15orf40, AHNAK, CDKN2D, ACOX1, ATRN, BCL11B, ANKRD13D, CCDC42, CC2D2B, ATG2B, QNG1, ARHGAP26, ARL5A, C1RL, APCDD1, CCDC160, ACOT8, ATP8B2, CCNYL1, ASB16-AS1, ALX1, CAMSAP2,
BROX, CD72, ASS1, ACER2, CAPG, ALDH18A1, AOPEP, S1PR3, BDNF-AS, ARFRP1, ANKRD18DP, CCNT1, BOP1, ACRBP, BAZ1A, BMAL2, BNIP1, AGO3, AMIGO1, BCL7B, CCNB2, METTL26, CDKN1C, CCDC170, CBLN1,
ACSL3, ANKRD20A5P, CELSR2, ADGRF3, CACTIN-AS1, CAPRIN2, BLOC1S5, CHLSN, ADAM11, C12orf57, BAZ2A, BICD2, APOE, CDKAL1, CAB39L, CELF1, AHSA2P, ACTR3C, BICC1, ARL6, ACTG1, CAMTA1, ASCC1, AHSA1, ALDH1A1,
ATP5ME, BCL7C, ARHGAP5, ARHGEF10, BMP1, CDC42SE1, CCDC12, ALCAM, C3orf18, CAT, ARL6IP5, C16orf95, XTBD1, C8G, B9D2, CAPN1, ATP6V0E1, ACAT2, CFAP161, VPS50, ARAP1, BRIX1, ARHGAP4, BTN3A2, APLN,
TEDC2, CCDC62, CABIN1, AGO4, ATF4, BCAN, CCNL1, C1GALT1, BLM, CDH2, APTX, AZIN1, BPHL, ARHGEF10L, ATXN8OS, ANKRD33B, BANK1, ARRDC3, CCNI, CDH13, APH1B, ALG14, ARMCX3, ADRB2, CCDC106,
BMP3, C22orf15, ADAM9, AKAP10, ARNT2, ABHD17C, CACNA1G, CCDC138, BIRC2, VSIR, ABHD5, AK8, ATP5MJ, CBR1, ASXL2, ABHD13, CCDC89, AMIGO3, C1orf53, BGN, AKTIP, AKAP13, C9orf163, ANXA11, ADRM1,
CAMK2D, ABCD1, B3GNT4, ANKRD20A4P, BSDC1, ANKRD13B, ATOX1, C6orf89, BRMS1, CDNF, ATP5MF, ADGRD2, ADGRB3, CFAP298, AP1AR, ACADL, BTN1A1, ALS2, BARX2, CDK2, BID, ARHGAP19, BBS4, CCAR2, BMI1,
CDHR1, B2M, HOATZ, BMP8B, CAMK2N1, ADAM23, ARHGAP8, DOCK8-AS1, GPAT4, AURKAIP1, ATXN10, ANKRD13C, C16orf46, AGK, MACIR, CBX1, ACAP3, ATPAF1, C11orf91, ARHGDIA, ADAR, AGBL2, APPL1, ARMC3, ARFGAP3,
ANO3, CARM1, BPGM, BSN-DT, AEBP1, CACNA2D1, ANKRD17, BUB1, CDC42EP2, ANKRD49, CARF, CCDC47, CDRT15P3, CAPZA1, ANO5, CCND3, ANAPC5, C8orf58, ARFGAP2, CCDC68, ATP8B3, ANKRD27, BAALC, ANXA4, ATAD2B,
BCCIP, C3orf52, SPINDOC, AFG3L2, AREG, ATP1B1, ALG2, CCDC134, CDC16, C18orf32, ABCA1, ANKRD31, MOSMO, CCDC85B, AXIN1, ATP5MC1, ARF5, CCDC80, ANKRD13A, CLBA1, ATG101, C19orf47, CD2BP2, BRCA2, ZNG1A,
BLCAP, CCZ1B, BACE2, ZNG1E, FAM174C, ACTR5, CCDC198, ANKIB1, AFF1, YJU2, BEND5, BIRC5, LINC02913, AK2, BCAS2, CDCA8, CLMB, AS3MT, CALB1, CCDC97, CFAP276, MTNAP1, CCDC92, NAXE, RTL10,
CCDC88C, ARID4A, ABCC6P2, CANX, B3GALT6, BRIP1, ACP5, ANKS6, BYSL, ATP1A1, ASRGL1, ARSJ, AFF2, BUD31, ABCC10, CCDC77, ANKRD44, TMEM266, ANKRD63, CD70, CCNJL, ACTL10, ATP5MC3, CALM1, ARHGDIG,
CACNA1B, C6orf118, ANGPT1, ANAPC2, ASAH2B, AFF4, CDKN2A, CDKL3, BSN, AGPAT3, BARHL2, CCDC180, AP3M1, ATF7, AASDH, AGAP1, C5orf34, ANAPC7, CD83, CACNA1E, ATAD2, AMZ2, ADCY6, BTF3, ARMH1,
AP1M1, CCT3, ARMCX2, ALG10, ACOX3, ARL13B, AMOTL2, CAMSAP3, C11orf24, CACFD1, ARMC2, ACTRT3, CDC37, ACBD3, BOLA1, STMP1, ADIPOR1, ATP6V0C, B4GALT7, ANKRD26P3, ATRNL1, AASS, ATOH7, ABHD3, BSCL2,
CCDC59, BATF3, CASD1, ANKS1B, ARMC5, ZNG1C, EPCIP-AS1, ADGRG1, ARL4D, ARIH2OS, LINC02693, ATP6V1C2, ADAMTS17, ABCC1, C1QL1, ACBD5, ACTR10, CIMIP6, AARS1, ATXN7L3, CASP9, AGO1, ABCC6P1, CFAP299, ADCK2,
ACACA, BBC3, BRF1, C1orf216, CCNH, ABCG2, BTN3A1, C8orf33, CACHD1, CCDC181, CCDC28B, ANO9, AMT, B3GAT3, C7orf25, ARHGEF2, CFAP210, ACBD4, CDHR2, ANGPTL4, APOO, AK1, BTN2A1, TMEM250, REX1BD,
BRAP, BMP8A, CCDC25, BCL6B, FERRY3, ADGRA3, C17orf107, ANKDD1A, BET1L, CAPZB, C10orf53, CATSPERE, CCDC93, ALG11, RMC1, ATP8A1, CDK5, CCDC157, ARHGAP22, ATIC, ACP1, CABP1, B3GALNT2, C19orf44, CDC6,
ANKRD26, ACSM3, ABCC5, ATAD3B, BHLHE22, ALKBH7, ARF1, BRSK2, ATG2A, ATOH1, SVBP, INTS15, ARHGAP29, BRCA1, CAPS2, ARID5A, C2CD2L, CDH4, ANKRD20A2P, BRPF3, ATP6V0A1, C2CD5, BBS9, ODAD2, ANKRD50,
ABCB10, PCOTH, AACS, ATXN7, BMPR1B, BOLA3-DT, BHLHE40, ANGEL2, AP1S3, ALKBH1, ASAP2, CAPN5, ATP2B4, BST2, ACCS, BCL11A, ANPEP, C2orf69, ANKRD24, ABL1, CADM1, APBB1IP, CD274, ATXN1L, ATP1B2,
C1R, BCO1, C14orf119, ARL2-SNX15, AXL, ANAPC1, APAF1, CASC2, ALAS1, SAMTOR, ADAMTS8, CCNA2, CDK1, ATP10A, API5, ATG16L2, ACOT9, ALK, IRX2-DT, ABT1, CATSPERT, C1orf198, CDH1, CCDC87, ANAPC4,
BBS10, ARMCX5, NAXD, APOBEC3G, C11orf52, NKAPD1, ATG12, ADGRF1, CASC15, AGFG2, ADORA1, C11orf68, ATG4C, CDS1, C1orf116, ABL2, AKR1C1, CFAP90, C19orf48P, CCDC142, AGBL4, BRI3BP, APOOL, AKT1S1, AP1B1,
CASC3, ABCF3, CD59, CCDC146, ARF6, ATM, ARHGEF39, ARF3, BIN3, ABCA3, BCRP3, CCDC14, ATP1A1-AS1, APLP2, CD99L2, CCDC86, LTAP1, CACNA1H, ALG1, ADSL, ARHGAP1, BRSK1, MAPDA, CDH18, ABLIM2,
ANKAR, CCT8, RIOX1, ANTXR1, BMP6, ALKBH4, TMEM267, ATP6V1E1, AKAP12, CCDC144BP, GPRASP3, CCSER1, AADAT, CENPBD1P, ANG, CAMK2G, BAD, CCDC178, ADO, ATP6V1A, ANKRD35, WDCP, CALU, CCT2, C11orf65,
CAMK1G, CCDC122, CDC20B, APOBEC3F, CFAP119, CACNB4, CA2, ARRDC1, ARPC4-TTLL3, ARL2, AGAP11, APC, AHR, INSYN1, B3GALT5, AMER2, B4GALT3, CDADC1, C20orf144, AGPS, CA12, CDK5RAP3, CASKIN1, BBS1, CCNL2,
ALDH7A1, YWHAH-AS1, ARHGAP10, CDKN2B-AS1, C3orf62, C2CD4D, ARHGAP20, AMPD3, ASXL3, ADIPOR2, C2orf81, CD151, CAMTA2, CBL, CAPNS1, BAHD1, C1orf174, AKAP9, APOLD1, CCDC74A, BAX, ACSF3, ATG3, ACIN1, ACAD9,
CALCRL, ASB8, C22orf46P, C1RL-AS1, ANO6, BICDL1, CAPRIN1, CADPS, BAZ1B, CALHM2, ACD, PIERCE1, ABCA11P, CDC25B, ABCB9, CAST, VPS35L, C1QTNF2, ABCA5, BNIP3L, ADA, ARRDC4, BCL2, CCNA1, CCDC174,
ANXA2R, ALDH1B1, ASCL2, BCS1L, AAMP, ATP6V0B, GRK3, SPOUT1, ANXA1, BZW1, ATP9B, ALKBH5, AMDHD1, CD109, ATL1, MISO1, ADAMTS15, CARINH, AQR, BLOC1S1, AKR7A2, C2orf15, AKAP11, TMEM132E-DT, BLOC1S3,
AUH, CDC40, COQ8B, BOD1L1, AP2S1, CCDC177, ARHGEF25, BUB1B, ABHD12, AMDHD2, BMPR2, CCDC148, ARHGAP24, B3GAT2, STUM, ATG4A, CD24, CDC42EP1, AKR1A1, SNHG28, BORA, BLZF1, CDK2AP1, AP4S1, ATP5F1C,
AEBP2, BDH2, BIRC3, BCL6, CACNG6, AKT2, RPP38-DT, AK3, C6orf62, BTN2A2, ASCC2, C19orf12, RTRAF, AK7, ANKRD28, ATAD5, APPBP2, C2CD4C, SELENOH, ARL4A, AAMDC, ATP11B, BCL9, KYAT1, ASTN2,
CA5B, ANKRD46, ATXN7L2, CDC27, ASB13, ARID5B, ASCL1, AFAP1, ACP2, ARMC1, SPMIP5, BRD9, ANTXR2, WASHC3, C1orf159, C5orf15, ANKHD1, AAAS, TRMO, ABHD17B, LIAT1, RMP64, AGFG1, CDC23, CBS,
BTG2, ANKRD16, LINC03040, ALKBH6, ACTN1, C1QL4, C9orf85, C1orf54, ANKRD19P, CAMK1, CFAP410, AP1S1, CDC73, ATG4D, BTC, C14orf39, ERG28, ARHGEF18, CACNA2D3, ARFGAP1, CCSER2, ACSS1, ANGEL1, ACVR1, LINC02875,
BST1, CCKBR, ARHGEF9, CDC25A, FAM241A, CD82, DCPH1, RIMOC1, C14orf93, APBA3, ANKMY2, ANKRD65, CDK7, CDK5RAP1, CCND1, CAGE1, DMAC2L, APCDD1L, CELSR1, ABHD10, BMS1P4, CFAP184, CDKN2A-AS1, VMA22, BCOR,
ADGRG2, AP4M1, ARHGAP11A, CDC20, ATXN7L3B, ALG12, ABHD14B, CELSR3, CALB2, BRI3, ANKRD18A, CDKL2, ARHGEF26, ANKRD11, HDIP1, CCAR1, CDC42BPA, TCIM, BORCS6, C12orf56, AUTS2, ADAM17, FAM120A2P, BBS5, CA8,
BAG3, CADPS2, AP2A1, AFG3L1P, ARFIP2, ARRDC1-AS1, ARHGAP27, BANF1, CCDC13, DGLUCY, AHNAK2, CDC34, CIMIP2C, CA7, CHCT1, CDC7, ACTR1B, ACE, BCAS4, ATP5MF-PTCD1, BRAT1, ARHGAP42, CACYBP, APPL2, ARHGEF3,
ARL5B, ABHD11, CEP15, CFAP100, ATG4B, CDC45, CATSPERG, SNHG32, ACBD7, CBX2, CD63, LINC02897, BLOC1S6, CCDC136, ARAP2, ALDH16A1, ADAM8, AGPAT5, AVEN, ACHE, C1QL3, AAGAB, C20orf96, CDH8, NCBP3,
CCDC74B, CCDC51, CCNT2, CD14, BCL3, AK5, ACOT4, B3GNT5, ACTR3, AKAP7, AGPAT1, ANAPC13, CDK16, C11orf96, CAPN10, C1orf220, BECN1, CACUL1, BOK-AS1, BUB3, CA11, ASAH1, BAG5, CAHM, ANAPC10,
BTAF1, ACTN2, BRINP3, ASAP1, DMAC2, AMPH, CA13, ARFGEF1, CASP2, ADGRE5, LINC02908, ARPC5L, BTBD1, CDC14A, BRK1, CA5BP1, CDCA3, ACLY, AKAP1, CDC42EP3, C5orf24, BRD3, BCKDK, BLVRA, CCM2,
AP5S1, CACNA1D, CEBPB, NDUFAF8, BEAN1, BORCS7, CCP110, ADIRF, ARHGAP5-AS1, ARHGEF16, ANKHD1-EIF4EBP3, CDCA5, ADCY9, CACNA1S, CBX8, CDC123, ACSS2, BTBD6, MICOS13, ALOX12P2, TRIR, ARHGEF7, ATF5, BBOF1, ACVR2A,
PEX39, B3GNT7, ANGPTL2, ADRA1B, AIFM1, CDON, APRT, BARD1, CFAP418, B3GALNT1, ATG16L1, ARL10, CDIP1, BLVRB, BOC, AARS2, ADAMTS16, FIMP1, ATP6V0D1, ADCY2, ARFIP1, PRXL2C, NICOL1, ATP5F1D, FSAF1,
CDH3, BMP2, BACC1, CCDC38, APIP, B4GALNT1, CCDC102A, ANKRD40, ASTN1, SPMIP4, BCL2L1, ANKH, AMN1, ARHGAP21, SMIM29, CCNDBP1, ACTC1, CC2D1A, CDIPT, CDC14B, CACTIN, EMSY, ANAPC16, CCDC163, ABCA2,
CD9, ATXN2, ARRB1, CCDC66, BSG, CALR3, ADAMTS9, ADCY8, ANXA3, ATP10D, CAMKMT, ATXN2L, B9D1, C1GALT1C1, BCAT1, CD200, ARHGAP33, ABCA7, CDA, HIKESHI, CDT1, ADPRM, TOP6BL, CCDC83, AP2A2,
CD320, CBLL1, ACAA1, ALKBH2, ABHD15, GET3, C12orf60, CAD, B3GALT5-AS1, ATP6V1C1, CD164
